# ZBTB40 (zinc finger and BTB domain containing 40)

Organism: Homo sapiens
Source: ChEA3 tissue library, pancreas
Content: genes co-expressed with the factor in samples of this tissue

Co-expressed genes (300):
SEC24C TSC1 ATP8B2 DDX17 TP53BP1 IGF2R FNBP1L ANKFY1 DIP2B DCTN5 MED23 KDM4A PBRM1 KIDINS220 MPDZ UBR1 HIF1AN CCDC93 DYNC1LI2 ENTPD4 HEATR5B WASHC4 NR2C2 STRIP1 ZNF260
ZMYM4 UNC13B ZNF84 RANBP2 CAND1 MON2 DDX23 MACF1 IGF1R CTNNB1 UBFD1 ASCC3 ZNF28 ARFGEF1 INPP4A EXOC7 PI4KA ZSCAN23 SMARCAD1 ZDHHC23 LRP6 ZNF322 SKIC3 ELP1 TMEM181
GBA2 HEATR5A DENND11 PANK3 ROBO1 MYH10 AGO1 CSRNP2 KANK1 WDR11 FBXO38 FNDC3A HDLBP COPB2 SNX19 SPG11 VPS8 UBE4B GLYR1 VPS41 GBF1 SMCR8 NBPF1 APAF1 POMT2
FOCAD LEMD3 ZC3H11A UBE3B ATP2B1 DMXL1 EPB41L5 ALS2 PUM1 VPS13D FRYL CHD8 ZFYVE26 FAN1 FLRT2 ARHGEF11 PRICKLE2 GOLGA3 COPA DMXL2 AFDN ADGRL2 RALGAPA2 HERC2 MGA
DPY19L3 INPP5F HERC2P2 ADCY10P1 STT3B PTK2 C3orf36 TDRD7 POGK GRIP1 PDXDC1 USP47 GTF2I GLS HUWE1 ZNF740 MAP3K4 ATP10D SF3B1 MDM2 EYA3 NUFIP2 CRKL UBR5 BIRC6
DOCK1 TNKS CEMIP2 SPART MLEC GTF3C1 SIPA1L2 FLCN PRRC2B ZNF518B ZNF189 OTUD3 MARS1 SPECC1L PCNX1 GLYATL1P4 TRAPPC11 RALGAPB AC240274.1 USP34 BRD2 MTOR TMTC4 PLEKHA8 IPO13
KLHL9 ELMOD2 PHF8 GTF2IP4 UBR4 ZFYVE1 ZMYM2 SPRING1 CLASP1 TRAPPC8 DSP MRTFB WDR6 ATP7A KDM3B MIB1 TMEM184C IQGAP1 TEAD1 TCF12 ACOX1 DDB1 PIKFYVE TENM3 NOMO1
DOP1A PXDN SETX TENM4 ZDHHC21 TMTC3 FXR2 SESN3 POLR2A FAM120B MAN2A1 ADCY6 DPYSL2 SIM1 PREPL ATP9A USP22 CLTC NOMO3 RAB3GAP2 EXTL3 SLC35E2B DNAJC16 SPICE1 CDK13
TRPM7 SUDS3 IPO5P1 LARP4 ARFGEF2 WDFY3 SACM1L KDM5D UBE4A AFF4 SIK2 WDR48 SMAD4 AP1G1 VPS18 RBM6 ENTPD7 YTHDF3 ZNF81 DNAJC13 PTAR1 EIF2AK3 ZNF641 DUSP16 DDI2
FADS2 DENND4C PLD1 SDK1 SEC31A HECTD4 AGL SPTBN1 ZFP62 COPB1 ZFYVE9 KIF21A BLTP2 DCAF12L2 MCM3AP SGPL1 NEO1 EXOC2 KDM5B ZNF561 PTPN21 ATXN7L3B TMEM260 PAPOLG MMP16
TXLNA ZFYVE16 TCAF1P1 STT3A PPM1H TRO MED13 SLF2 EDRF1 EDEM3 ZSWIM5 POLR3A EXOC5 NUP58 CLASP2 GRB10 PIK3C2A ALPK3 HSDL1 PTPRT UBTD2 SACS USP9Y ACLY APPBP2
ZNF354C VCP MED13L HECTD1 KDM5C RBM5 PDS5A TBL1Y MYO5A ATP2C1 WNK3 SCYL2 CERS6 CHD4 DISP1 SMARCA5 SND1 EFR3A MAN2A2 TSPYL5 HTT HYOU1 BMPR1A MEX3B CAPRIN1
